Set: PMC7924267-media-19.xlsx-down 5-Feature
Species: Homo sapiens
Database: Enrichr library Rummagene signatures
Study: PMC7924267
Set type: gene sets mined from supplementary tables of open-access papers
Resource: https://rummagene.com/

Labelled down (1560):
AANAT, ABCA12, ABCA13, ABCC3, ABCC8, ABCG8, ABHD2, ABI3BP, ABR, ACAN, ACE2, ACMSD, ACSL1, ADAM12, ADAM29, ADAM33, ADAMTS13, ADAMTS14, ADAMTS18, ADAMTS7, ADAMTS9, ADAMTSL1, ADAMTSL2, ADAMTSL3, ADCY2,
ADCY7, ADCY8, ADCY9, ADGB, ADGRB2, ADGRB3, ADGRD1, ADGRE2, ADGRE5, ADGRF5, ADGRG1, ADGRG5, ADGRL1, ADGRL2, ADGRL3, ADRB2, AFAP1L1, AFF3, AGAP1, AGBL1, AGMO, AGO4, AGPAT4, AGTPBP1, AGTR1,
AHNAK2, AHSP, AK8, AKAP13, AKAP6, AKAP9, AKR1D1, AKT3, ALK, ALOX5, ALPK1, ANGPTL1, ANKK1, ANKRD11, ANKRD12, ANKRD13D, ANKRD29, ANKRD44, ANO2, ANO3, ANO5, ANPEP, ANXA9, AOAH, AOPEP,
AOX1, AP1S3, AP2A2, APBA2, APBB2, AQP9, ARAP2, ARB2A, ARFGEF3, ARG1, ARHGAP10, ARHGAP15, ARHGAP24, ARHGAP26, ARHGAP29, ARHGAP31, ARHGAP39, ARHGAP4, ARHGAP6, ARHGEF10L, ARHGEF11, ARHGEF15, ARHGEF17, ARHGEF2, ARHGEF3,
ARID4B, ARID5B, ARL15, ARMC3, ARNT2, ARRB1, ARSG, ARVCF, ASAP1, ASAP2, ASAP3, ASB13, ASB15, ASH1L, ASTN1, ATAD2B, ATCAY, ATG2A, ATG7, ATP6V0D2, ATP6V1C2, ATRX, ATXN1, AUTS2, AXIN1,
AXL, B4GALT5, B4GALT6, BABAM2, BACH1, BAHCC1, BANK1, BATF2, BAZ1A, BCAR3, BCL11A, BCL2, BCL2L2, BCL6, BCOR, BCR, BDP1, BEAN1, BIN2, BIRC6, BLK, BLTP1, BMPER, BMPR2, BNC2,
BNIP1, BPI, BPTF, BRME1, BSN, BTBD16, BTBD9, BTNL9, C1QL3, C1QTNF1, C1QTNF4, C3, C5AR1, CA4, CA5A, CA8, CABP1, CACNA1C, CACNA2D1, CACNB2, CACNG4, CADM2, CADPS, CADPS2, CALN1,
CAMK1D, CAMK2B, CARD11, CARD9, CASKIN2, CASZ1, CATSPERG, CBFA2T3, CBLB, CCDC170, CCDC200, CCDC7, CCDC83, CCDC85A, CCDC88A, CCDC88B, CCDC88C, CCDC91, CCM2L, CCNY, CD160, CD163, CD177, CD244, CD247,
CD300A, CD300LB, CD38, CDC42BPA, CDC42BPB, CDH18, CDH4, CDH7, CDH8, CDK14, CDKAL1, CDO1, CEACAM1, CEACAM21, CEACAM3, CEACAM4, CEACAM5, CEACAM6, CEACAM7, CELA1, CELF2, CEMIP, CEMIP2, CEP192, CEP78,
CFAP47, CFAP91, CFAP95, CFAP97D2, CFLAR, CHD9, CHIT1, CHRDL1, CHRM2, CHRNE, CHST11, CHST15, CHST2, CHSY3, CLASP2, CLDN5, CLEC12B, CLEC14A, CLEC16A, CLEC2D, CLEC4C, CLEC4D, CLEC4E, CLIP1, CLMN,
CLSTN2, CMIP, CMKLR1, CNDP1, CNTLN, CNTN4, CNTN5, CNTN6, CNTNAP2, CNTNAP3, CNTNAP3B, CNTNAP3C, COL19A1, COL22A1, COL28A1, COL4A1, COL8A2, COLEC12, CORIN, CPA6, CPE, CPED1, CPN1, CPQ, CPVL,
CRACD, CRADD, CREB5, CREM, CRISP1, CRISPLD1, CROCC2, CRTAC1, CRX, CSF2RA, CSF3R, CSGALNACT1, CSMD1, CSMD2, CTBP2, CTNNA2, CTNNA3, CTNND1, CTNND2, CTTNBP2, CUEDC1, CUX1, CUX2, CX3CR1, CXCL1,
CXCL2, CXCL3, CXXC4, CYP19A1, CYP27A1, CYP2B6, CYP4F3, CYP7B1, CYRIA, CYRIB, CYTH1, DAAM2, DAB1, DAGLA, DDAH1, DDB2, DEFA5, DENND1A, DENND2A, DENND3, DENND4B, DENND4C, DENND5A, DGKB, DGKD,
DGKK, DHDH, DHRS7B, DHRSX, DHX34, DIAPH2, DIP2A, DLC1, DLG5, DMRT1, DMXL2, DNAH12, DNAH17, DNAH2, DNAJC5, DNM2, DOCK1, DOCK11, DOCK2, DOCK4, DOCK5, DOCK6, DOK3, DOT1L, DPP10,
DPYD, DPYS, DRC10, DRC7, DRD4, DTNA, DYNC1I1, DYRK1A, DYSF, DZIP1L, EBF1, EBF2, ECM1, EDA, EDIL3, EEPD1, EFNA5, EGF, EHBP1L1, EIF4G3, ELANE, ELMO1, EMID1, EML1, EML4,
ENC1, ENPEP, ENPP1, ENPP6, ENTREP1, EPB41L3, EPB41L4A, EPDR1, EPHA6, EPHA7, EPHB1, EPHX4, EPS15, EPSTI1, ERBB2, ERBB4, ERBIN, ERCC2, ERG, ERICH3, ESRRB, ESRRG, ESYT2, ESYT3, ETS1,
ETV6, EVA1C, EVI5, EXD1, EXOC4, EXT1, F10, F12, F13A1, F2RL3, FAF1, FAM110B, FAM135B, FAM163A, FAM168A, FAM178B, FAM20A, FAR1, FAT2, FAT3, FBN1, FBXL7, FBXO27, FBXW9, FCGR2A,
FCGR3A, FCGR3B, FCRL1, FCRL2, FCRL3, FCRL5, FCRL6, FCRLB, FER, FER1L6, FES, FGD4, FGD5, FGF10, FGF13, FGF14, FGR, FHAD1, FHOD3, FLI1, FLRT2, FLT1, FMN2, FMNL1, FMNL2,
FNBP1, FNDC3B, FOSL2, FOXD1, FOXF1, FOXN3, FOXP1, FOXP2, FPR1, FRAS1, FREM1, FRMD3, FRMPD3, FRY, FSD1L, FSHR, FUT9, FYN, FZD4, GABRA1, GABRB3, GADL1, GAK, GALNT17, GALNT18,
GALNT3, GALNTL5, GARIN1B, GAS2L3, GATAD2A, GDF7, GFOD1, GGA3, GK5, GLDN, GLT1D1, GNA14, GNAL, GNB1, GNG2, GNMT, GNPTAB, GOLGA4, GOLGB1, GPATCH8, GPC6, GPCPD1, GPD2, GPR143, GPR149,
GPRC5B, GRAMD2A, GRB10, GRHL2, GRIA4, GRID2, GRIK1, GRIK2, GRIK4, GRIN2C, GRIPAP1, GRK5, GRM8, GSAP, GSDMD, GSE1, GSG1L, GTF2IRD1, GUCY2C, HACD1, HAUS5, HCK, HDAC4, HDAC9, HDX,
HECW1, HECW2, HEG1, HELZ2, HEPH, HEPHL1, HERC1, HEXD, HEY2, HID1, HIP1, HIPK2, HIRA, HIVEP3, HK3, HLA-DOB, HLCS, HMCN1, HMCN2, HMGCLL1, HNF1B, HOMER1, HOXA3, HP, HPN,
HPR, HPX, HRH1, HRH2, HRK, HS3ST2, HS3ST5, HS6ST3, HSD17B2, HSH2D, HSP90AA1, HSP90AA4P, HSPA4L, HTR3B, HTR7, HYDIN, IDO2, IFI44L, IGDCC3, IGF2BP1, IGF2BP2, IGF2BP3, IGF2R, IGSF1, IGSF21,
IKZF2, IL15, IL1B, IL1R2, IL23R, IL27, IL36R, INPP4A, INPP5A, INPP5D, INPP5K, INSR, INSYN2A, INTU, IQCJ-SCHIP1, IQCK, IQGAP2, IRAK2, IRAK3, IRF8, ITCH, ITFG1, ITGA11, ITGA2B, ITGAD,
ITGAL, ITGAM, ITGAX, ITPRID1, ITPRIP, ITSN1, IVNS1ABP, JAKMIP1, JAZF1, JDP2, JSRP1, KALRN, KAT2B, KAZN, KCNAB3, KCNB1, KCNB2, KCND2, KCNE1, KCNG3, KCNH8, KCNIP4, KCNJ15, KCNJ2, KCNK10,
KCNK13, KCNK2, KCNMA1, KCNN2, KCNT2, KCNU1, KDM4B, KDM6A, KHDRBS2, KIAA0319L, KIAA1217, KIAA1328, KIF13A, KIF16B, KIF19, KIF26B, KIFC3, KIR2DL1, KIR2DL2, KIR2DL3, KIR2DL4, KIR2DL5A, KIR2DL5B, KIR2DP1, KIR2DS1,
KIR2DS2, KIR2DS3, KIR2DS4, KIR2DS5, KIR3DL1, KIR3DL2, KIR3DL3, KIR3DP1, KIR3DS1, KIRREL1, KIRREL3, KL, KLF12, KLHDC4, KLHDC8A, KLHL4, KLK14, KMT2C, KNDC1, KREMEN1, KRT72, KRTAP10-1, KRTAP10-10, KRTAP10-11, KRTAP10-12,
KRTAP10-2, KRTAP10-3, KRTAP10-4, KRTAP10-5, KRTAP10-6, KRTAP10-8, KRTAP10-9, KYNU, L3MBTL4, LAMA2, LAMC2, LARGE1, LAT2, LDHD, LDLRAD3, LENG8, LGALS9, LGALS9B, LGALS9C, LGR6, LGSN, LHFPL2, LHFPL6, LIF, LIFR,
LILRA1, LILRA2, LILRA3, LILRA4, LILRA6, LILRB1, LILRB2, LILRB5, LIM2, LIMCH1, LINGO1, LINGO2, LIPN, LITAF, LLGL2, LMF1, LMNTD2, LMTK1, LNX1, LOXHD1, LOXL3, LPAR1, LPCAT1, LPO, LPP,
LRFN2, LRFN5, LRGUK, LRIG3, LRMDA, LRP1, LRP1B, LRP2, LRP4, LRP6, LRRC24, LRRC4B, LRRC4C, LRRC74A, LRRC74B, LRRIQ1, LRRK2, LRRN2, LRRTM4, LSAMP, LTBP1, LTF, LTK, LUZP2, LYN,
LYPD6, LYPD6B, LYST, LYVE1, LYZL6, MACF1, MACROD2, MAGI1, MAGI2, MAMDC4, MAN2C1, MAP3K5, MAP3K8, MAP4, MAPK1, MAPK14, MAPK8IP1, MAPK8IP3, MAPRE2, MARCHF1, MARCHF4, MARK1, MASP1, MAST3, MATCAP1,
MB21D2, MBNL1, MBP, MCTP1, MCTP2, MDGA2, MED13L, MED25, MEF2C, MEIS1, MEIS2, MERTK, MFAP3L, MGAM, MGAT4D, MID1, MIPOL1, MITF, MKX, MLC1, MLLT10, MMD2, MMP16, MMP20, MMP23B,
MN1, MNDA, MOB3B, MORN5, MPEG1, MPPED2, MRC1, MROH8, MRTFA, MS4A14, MS4A3, MS4A4A, MS4A4E, MSMP, MSR1, MTARC2, MTSS1, MUCL3, MVD, MX1, MX2, MYBL1, MYBPC1, MYBPC2, MYO10,
MYO1E, MYO1F, MYO1G, MYO3B, MYO5C, MYO6, MYO7B, MYO9B, MYOF, MYOM2, MYRF, MYT1L, NAALADL2, NADK2, NAGS, NAIP, NALCN, NALF1, NARF, NAV3, NBEAL2, NCALD, NCAM1, NCAM2, NCF2,
NCKAP5, NCOA1, NCOR2, NCR1, NDNF, NDST3, NECTIN1, NEK5, NEK7, NEO1, NEURL1B, NEURL3, NFAM1, NFASC, NFIB, NGEF, NGF, NHSL1, NID1, NINL, NKAIN1, NKAIN2, NKAIN3, NLGN1, NLRC4,
NLRC5, NLRP12, NMNAT2, NMUR1, NOL4, NOS1, NOS3, NOVA1, NOVA2, NPAS3, NPRL3, NR5A2, NR6A1, NRCAM, NRG1, NRG3, NRP1, NRXN1, NRXN2, NRXN3, NSG2, NTNG1, NTNG2, NTRK3, NUAK1,
NWD1, NXN, NXPH1, OCA2, OGA, OLFM4, OLFML2B, OPCML, OPHN1, OPLAH, OPRD1, OPRK1, OR2F1, OR2F2, OR52N4, OSBPL1A, OSBPL5, OSCAR, OTOGL, P2RY1, P2RY12, P2RY13, P2RY2, P2RY6, P3H2,
PACRG, PAK5, PALD1, PALM2AKAP2, PAMR1, PAN3, PAPPA, PARD3, PARD3B, PARP10, PARP12, PARP14, PARP8, PARP9, PCBP3, PCDH15, PCDH17, PCLO, PCNT, PCOLCE2, PCP4, PCSK6, PCSK9, PDE10A, PDE1C,
PDE4A, PDE6A, PDGFB, PDGFC, PDGFD, PDGFRB, PDPK1, PDPK2P, PDSS2, PDZD4, PDZRN3, PDZRN4, PELI2, PEX5L, PFKFB4, PGGHG, PHACTR1, PHACTR2, PHF20, PI15, PI4KA, PIAS1, PICALM, PID1, PIEZO2,
PIK3AP1, PIK3C2A, PIK3R5, PIP4K2A, PITPNC1, PITPNM2, PIWIL1, PKHD1L1, PKNOX2, PLA1A, PLA2G2C, PLA2G4A, PLA2G4C, PLAC8, PLB1, PLBD1, PLCB1, PLCB2, PLCB4, PLCE1, PLCL2, PLD1, PLEK, PLEKHG3, PLEKHH1,
PLEKHN1, PLOD2, PLPP4, PLSCR4, PLXDC2, PLXNA2, PLXNA4, PLXNC1, PLXND1, PNKP, PODXL, POF1B, PPARG, PPARGC1A, PPCDC, PPEF2, PPFIA3, PPFIBP1, PPFIBP2, PPM1B, PPM1H, PPM1L, PPP1R16B, PPP1R1C, PPP1R3C,
PPP2R2B, PPP2R2C, PPP2R2D, PPP2R5C, PPP6R3, PRAM1, PRDM5, PRDM6, PREX2, PRICKLE1, PRICKLE2, PRKAG2, PRKCB, PRKCE, PRKCH, PRKCQ, PRKD1, PRKD2, PRKG1, PRKX, PRKY, PRMT8, PROK2, PRR16, PRR5L,
PRRT4, PRSS1, PRSS2, PRSS23, PRSS3, PRSS36, PRSS3P2, PRSS48, PRSS57, PSD3, PSG1, PSG3, PSG4, PSG6, PSG7, PSG8, PSG9, PSTPIP2, PTCHD1, PTCHD4, PTCRA, PTGDR, PTGIR, PTK2, PTPN12,
PTPRA, PTPRC, PTPRD, PTPRG, PTPRH, PTPRJ, PTPRK, PTPRO, PTPRQ, PTPRS, PXK, PXN, PYGL, PYHIN1, PZP, QKI, QPCTL, RAB11FIP3, RAB27B, RAB31, RABEP2, RABGAP1L, RAD51B, RAD9A, RALYL,
RAP1B, RAP1BL, RAP1GAP2, RAPGEF1, RAPGEF3, RAPGEF4, RASA2, RASA3, RASAL2, RASL10A, RASSF1, RBFOX1, RBFOX3, RBM47, RBM6, RBMS2, RBPMS2, RCBTB2, REEP1, RELN, RERE, RGL1, RGL3, RGN, RGS3,
RGS7, RGSL1, RHBDF2, RIMBP2, RIMS2, RIN2, RIN3, RIPOR2, RIPOR3, RIPPLY3, RMDN3, RNF130, RNF144B, RNF149, RNF152, RNF166, RNF17, RNF180, RNF213, RNGTT, ROBO2, ROPN1L, ROR1, RORA, RP1L1,
RPH3A, RRAS2, RRH, RSPH14, RSPH6A, RSPO1, RSPO2, RTKN, RTN1, RUBCNL, RUNDC3A, RUNX1, RUNX1T1, RUSC2, RXFP1, RXRA, RYR1, RYR2, S1PR5, SAMD11, SAMD3, SAMD9L, SAMHD1, SAMSN1, SASH1,
SATB2, SAXO2, SBF2, SBK1, SBSPON, SCFD2, SCIN, SCLT1, SCNN1G, SDK1, SEC14L4, SEMA3A, SEMA5A, SEMA6A, SEMA6B, SERPINE1, SESTD1, SETBP1, SEZ6L, SEZ6L2, SFMBT2, SGCD, SGCZ, SGIP1, SGSM1,
SH2B3, SH2D1B, SH3BGR, SH3BP5, SH3GL3, SH3KBP1, SH3PXD2B, SH3RF1, SH3TC2, SHANK1, SHANK3, SHROOM4, SHTN1, SIGLEC1, SIGLEC24P, SIGLECL1, SIM1, SIPA1L1, SIPA1L3, SIRAL2, SIRPA, SKAP1, SLC11A1, SLC14A1, SLC15A4,
SLC1A3, SLC1A6, SLC1A7, SLC20A1, SLC22A2, SLC22A3, SLC24A3, SLC24A4, SLC25A13, SLC25A18, SLC25A21, SLC25A27, SLC25A42, SLC26A3, SLC27A6, SLC28A1, SLC28A2, SLC2A12, SLC2A14, SLC2A3, SLC2A7, SLC30A10, SLC35D4, SLC35G3, SLC35G4,
SLC35G5, SLC35G6, SLC38A11, SLC39A11, SLC43A2, SLC46A1, SLC46A2, SLC49A3, SLC4A8, SLC5A2, SLC5A4, SLC5A8, SLC6A12, SLC6A4, SLC7A2, SLC7A8, SLC8A1, SLC9A9, SLCO2B1, SLCO3A1, SLCO4C1, SLCO6A1, SLFN12, SLFN12L, SLIT2,
SLIT3, SLITRK5, SMAD6, SMCHD1, SMOC2, SMTN, SMYD3, SNTB1, SNTG1, SNX22, SNX29, SNX29P2, SORCS1, SOX30, SOX5, SOX6, SOX7, SP100, SPAG8, SPATA9, SPIDR, SPON2, SPRY3, SPTBN2, SPTBN4,
SPTBN5, SPTLC3, SREBF2, SRGAP1, SRPK2, SRRM2, SRRM4, SSBP3, SSC4D, SSH2, SSTR3, ST3GAL4, ST6GAL1, ST6GALNAC5, ST8SIA6, STAB1, STAC, STARD13, STARD9, STAT4, STC1, STEAP2, STIMATE, STK10, STK32B,
STK39, STON2, STOX2, STX8, STXBP6, SULT2A1, SUMF1, SUN3, SUSD1, SYK, SYN1, SYN2, SYN3, SYNE1, SYNE2, SYNGR1, SYT1, SYT17, SYTL3, TACC2, TAFA5, TANC1, TANGO2, TAOK3, TBC1D12,
TBC1D14, TBC1D19, TBC1D22A, TBC1D5, TBC1D8, TBC1D9, TBCD, TBL1X, TBL1Y, TBX1, TBX21, TBX5, TBXAS1, TCF25, TCF4, TCF7L1, TCF7L2, TCIRG1, TDRD7, TDRP, TEAD1, TEK, TEKT3, TEKT5, TENM3,
TENM4, TET3, TEX101, TEX15, TEX36, TFAP2E, TFCP2L1, TFDP2, TFEC, TGFB2, TGFBR1, TGFBR3, THEMIS2, THRB, THSD4, THSD7B, TIMM23, TIMM23B, TIPE3, TKTL1, TLE6, TLL2, TLR2, TLR8, TMC8,
TMCC3, TMEM100, TMEM131L, TMEM132B, TMEM132D, TMEM150B, TMEM181, TMEM184A, TMEM255A, TMEM255B, TMEM35A, TMEM51, TMEM74B, TMPRSS4, TMTC1, TNC, TNFRSF14, TNFRSF1B, TNIK, TNRC18, TNRC6B, TNS1, TNS3, TOGARAM2, TOX,
TOX3, TP73, TPST1, TPTE, TPTE2, TRAPPC10, TRAPPC9, TRERF1, TRHDE, TRIM45, TRIM63, TRIM71, TRIO, TRMT9B, TRPA1, TRPC3, TRPC4, TRPC4AP, TRPC6, TRPC7, TRPM3, TSBP1, TSC2, TSGA13, TSPAN11,
TSPAN2, TSPAN32, TSPAN9, TSPOAP1, TTBK1, TTC16, TTC28, TTC29, TTC38, TTC39A, TTC6, TTC7B, TTC8, TTLL9, TUBGCP6, TXNRD3, TYK2, TYMP, UACA, UBR2, UBR5, UMODL1, UNC13B, UNC13C, UNC5C,
UNC79, UNC80, UPF2, USH2A, USP24, USP28, USP32, USP36, USP42, USP6, UST, UTRN, UVRAG, VAV3, VAX2, VCAN, VCL, VEGFC, VIT, VNN1, VPS13B, VPS13C, VPS37B, VPS53, VPS8,
VSIG4, VSX2, VTCN1, VWC2, VWF, VXN, WARS2, WASF3, WDFY3, WDFY4, WDR31, WFDC1, WFDC10A, WFDC10B, WIF1, WNT16, WNT9A, WWC1, WWOX, XAF1, XKR4, XPO1, XPO6, YES1, YJU2,
YPEL1, ZAP70, ZBBX, ZBP1, ZBTB16, ZBTB20, ZBTB46, ZBTB7C, ZC3H18, ZCCHC7, ZEB2, ZFAND3, ZFHX3, ZFPM1, ZFPM2, ZFYVE28, ZHX2, ZMAT4, ZMIZ2, ZNF366, ZNF385B, ZNF385C, ZNF407, ZNF467, ZNF516,
ZNF521, ZNF536, ZNF609, ZNF629, ZNF703, ZNF710, ZNF880, ZNRF2, ZPLD1, ZSWIM6
